GO term: ribonuclease H2 complex
Species: Candida albicans SC5314
Database: Gene Ontology annotations
Description: A protein complex that possesses ribonuclease H activity, in which the catalytic subunit is a member of the RNase H2 (or HII) class. For example, in Saccharomyces the complex contains Rnh201p, Rnh202p and Rnh203p.
Identifier: GO:0032299
Synonyms: RNase H2 complex
Parent terms: is a intracellular protein-containing complex; is a catalytic complex
Aspect: cellular component
Evidence codes: IBA biological aspect of ancestor; IEA electronic annotation

Genes annotated directly (3):
- RNH35 (ribonuclease H2 catalytic subunit): part of, IBA
- CAALFM_C209180WA (uncharacterized protein): part of, IBA
- CAALFM_C403690CA (uncharacterized protein): part of, IEA
